GOMF_MRNA_REGULATORY_ELEMENT_BINDING_TRANSLATION_REPRESSOR_ACTIVITY
Homo sapiens, MSigDB 2026.2.Hs, GO molecular function

mRNA regulatory element binding translation repressor activity

Exact source: GO:0000900

Members (22):
- DHFRP1 (dihydrofolate reductase pseudogene 1)
- PAIP2 (poly(A) binding protein interacting protein 2)
- SHMT1 (serine hydroxymethyltransferase 1)
- PURA (purine rich element binding protein A)
- DHFR (dihydrofolate reductase)
- CPEB1 (cytoplasmic polyadenylation element binding protein 1)
- CPEB2 (cytoplasmic polyadenylation element binding protein 2)
- PAIP2B (poly(A) binding protein interacting protein 2B)
- ACO1 (aconitase 1)
- GIGYF2 (GRB10 interacting GYF protein 2)
- IREB2 (iron responsive element binding protein 2)
- CPEB4 (cytoplasmic polyadenylation element binding protein 4)
- ZFP36L2 (ZFP36 like 2 zinc finger CCCH-type)
- RARA (retinoic acid receptor alpha)
- CPEB3 (cytoplasmic polyadenylation element binding protein 3)
- PURB (purine rich element binding protein B)
- CELF4 (CUGBP Elav-like family member 4)
- ZFP36 (ZFP36 zinc finger CCCH-type)
- ZNF540 (zinc finger protein 540)
- TYMS (thymidylate synthetase)
- ZFP36L1 (ZFP36 like 1 zinc finger CCCH-type)
- CELF1 (CUGBP Elav-like family member 1)
